polyamine biosynthetic process
Homo sapiens, Harmonizome dataset GO Biological Process Annotations

The chemical reactions and pathways resulting in the formation of polyamines, any organic compound containing two or more amino groups. (Gene Ontology, GO_0006596)

Link: http://amigo.geneontology.org/amigo/term/GO:0006596
Set type: biological process
Association: gene-biological process associations from curated gene annotations
Measurement: association by literature curation

Genes (13):
OAZ2, SMS, SMOX, AGMAT, AMD1, ODC1, SAT1, SRM, AZIN1, OAZ1, AZIN2, OAZ3, PAOX
